collagen type VI trimer
Gallus gallus, Gene Ontology annotations

A collagen heterotrimer containing type VI alpha chains in alpha1(VI)alpha2(VI)alpha3(VI) trimers; type VI collagen triple helices associate to form beaded fibrils.

Identifier: GO:0005589
Parent terms: is a von-Willerbrand-factor-A-domain-rich collagen trimer; is a extracellular protein-containing complex; part of collagen beaded filament
Aspect: cellular component
Evidence codes: IEA electronic annotation

Genes annotated directly (2):
- COL6A1 (collagen type VI alpha 1 chain): part of, IEA
- COL6A3 (collagen type VI alpha 3 chain): part of, IEA
